# cell migration involved in vasculogenesis

Organism: Danio rerio
Source: Gene Ontology annotations
Aspect: biological process
Evidence codes: IMP mutant phenotype

The orderly movement of a cell from one site to another that will contribute to the differentiation of an endothelial cell that will form de novo blood vessels and tubes.

Genes annotated directly (1):
- sema3aa (sema domain, immunoglobulin domain (Ig), short basic domain, secreted, (semaphorin) 3Aa): acts upstream of or within, IMP PMID:12783793

Identifier: GO:0035441
Parent terms: is a cell migration; part of vasculogenesis
